Disease: Mycoplasma Infections
Species: Mus musculus
Database: Rat Genome Database disease ontology annotations
Description: Infections with species of the genus MYCOPLASMA.
Identifier: DOID:9002467
Synonyms: Eperythrozoonoses; Eperythrozoonosis; Mycoplasma Infection
Parent terms: is a Mycoplasmatales Infections
Child terms with annotated genes: Mycoplasma pneumoniae pneumonia (32)
Evidence codes: IEP expression pattern; ISO sequence orthology

Genes annotated directly (6):
- Mmp9 (matrix metallopeptidase 9): ISO PMID:17217365
- Ccr5 (C-C motif chemokine receptor 5): ISO PMID:17445875
- Trpa1 (transient receptor potential cation channel, subfamily A, member 1): treatment, IEP PMID:35911969
- Nos2 (nitric oxide synthase 2, inducible): ISO from CTD PMID:20179380
- Cdh1 (cadherin 1): ISO from CTD PMID:20179380
- Casp3 (caspase 3): ISO from CTD PMID:20179380

Further genes annotated to more specific terms (31):
- Ada (adenosine deaminase)
- Atp1b2 (ATPase, Na+/K+ transporting, beta 2 polypeptide)
- Ccl4 (C-C motif chemokine ligand 4)
- Ccl5 (C-C motif chemokine ligand 5)
- Ccl8 (C-C motif chemokine ligand 8)
- Clec5a (C-type lectin domain family 5, member a)
- Col3a1 (collagen, type III, alpha 1)
- Col6a1 (collagen, type VI, alpha 1)
- Col6a2 (collagen, type VI, alpha 2)
- Crp (C-reactive protein, pentraxin-related)
- Dnase1l3 (deoxyribonuclease 1-like 3)
- Fcer2a (Fc receptor, IgE, low affinity II, alpha polypeptide)
- Flt1 (FMS-like tyrosine kinase 1)
- Galc (galactosylceramidase)
- Hdc (histidine decarboxylase)
- Htra3 (HtrA serine peptidase 3)
- Ifng (interferon gamma)
- Il13 (interleukin 13)
- Il17a (interleukin 17A)
- Il17c (interleukin 17C)
- Il17f (interleukin 17F)
- Il22ra2 (interleukin 22 receptor, alpha 2)
- Il23a (interleukin 23, alpha subunit p19)
- Inhba (inhibin beta-A)
- Ms4a1 (membrane-spanning 4-domains, subfamily A, member 1)
- Pld4 (phospholipase D family member 4)
- Spib (Spi-B transcription factor (Spi-1/PU.1 related))
- Tcf7 (transcription factor 7, T cell specific)
- Tcl1 (T cell lymphoma breakpoint 1)
- Tnf (tumor necrosis factor)
- Tnfrsf13c (tumor necrosis factor receptor superfamily, member 13c)
